# Syk (spleen tyrosine kinase)

Organism: Mus musculus
Source: PTMsigDB
Category: kinase substrate sites curated by PhosphoSitePlus

Substrates and sites (9):
- Ceacam20 (CEA cell adhesion molecule 20): Y559; Y570
- Map4k1 (mitogen-activated protein kinase kinase kinase kinase 1): Y379
- Prkca (protein kinase C, alpha): Y658
- Prkcb (protein kinase C, beta): Y662
- Pycard (PYD and CARD domain containing): Y144
- Q03267: S357; S360
- Q06649: Y183; Y174; Y446
- Swap70 (SWA-70 protein): Y517
- Syk (spleen tyrosine kinase): Y317; Y342; Y130; Y519; Y520; Y346
